Organism: Rattus norvegicus
Source: Gene Ontology annotations
Aspect: molecular function
Evidence codes: IEA electronic annotation; ISO sequence orthology; ISS sequence or structural similarity

Genes annotated directly (2):
- Slc6a20b (solute carrier family 6 member 20b): enables, ISS; ISO
- Slc6a20a (solute carrier family 6 member 20a): enables, ISS; ISO

Genes annotated directly: enables, IEA (7):
- Slc5a9 (solute carrier family 5 member 9)
- Slc13a2 (solute carrier family 13 member 2)
- Slc13a1 (solute carrier family 13 member 1)
- Slc13a4 (solute carrier family 13 member 4)
- Slc13a5 (solute carrier family 13 member 5)
- Slc13a3 (solute carrier family 13 member 3)
- Slc5a10 (solute carrier family 5 member 10)

Further genes annotated to more specific terms (78):
- Slc6a13 (solute carrier family 6 member 13)
- Slc5a4 (solute carrier family 5 member 4)
- Slc28a2 (solute carrier family 28 member 2)
- Slc38a7 (solute carrier family 38, member 7)
- Slc23a2 (solute carrier family 23 member 2)
- Slc6a15 (solute carrier family 6 member 15)
- Slc6a4 (solute carrier family 6 member 4)
- Spns1 (SPNS lysolipid transporter 1, lysophospholipid)
- Slc6a11 (solute carrier family 6 member 11)
- Slc6a18 (solute carrier family 6 member 18)
- Slc5a4b (solute carrier family 5 (neutral amino acid transporters, system A), member 4b)
- Slc1a2 (solute carrier family 1 member 2)
- Slc1a6 (solute carrier family 1 member 6)
- Slc18a2 (solute carrier family 18 member A2)
- Slc6a3 (solute carrier family 6 member 3)
- Slc20a1 (solute carrier family 20 member 1)
- Slc28a1 (solute carrier family 28 member 1)
- Slc17a4 (solute carrier family 17, member 4)
- Slc34a2 (solute carrier family 34 member 2)
- Slc5a5 (solute carrier family 5 member 5)
- Slc10a4 (solute carrier family 10, member 4)
- Slc10a3 (solute carrier family 10, member 3)
- Slc17a1 (solute carrier family 17 member 1)
- Slc17a3 (solute carrier family 17 member 3)
- Slc4a7 (solute carrier family 4 member 7)
- Slc38a1 (solute carrier family 38, member 1)
- Slc5a6 (solute carrier family 5 member 6)
- Slc17a2 (solute carrier family 17, member 2)
- Slc6a1 (solute carrier family 6 member 1)
- Slc6a9 (solute carrier family 6 member 9)
- Slc1a7 (solute carrier family 1 member 7)
- Slc20a2 (solute carrier family 20 member 2)
- Slc12a3 (solute carrier family 12 member 3)
- Mfsd2a (MFSD2 lysolipid transporter A, lysophospholipid)
- Slc38a4 (solute carrier family 38, member 4)
- Slc10a2 (solute carrier family 10 member 2)
- Slc1a1 (solute carrier family 1 member 1)
- Slc5a7 (solute carrier family 5 member 7)
- Slc17a6 (solute carrier family 17 member 6)
- LOC120101643 (sodium/nucleoside cotransporter 2-like)
- Slc4a4 (solute carrier family 4 member 4)
- Slc6a19 (solute carrier family 6 member 19)
- Slc10a1 (solute carrier family 10 member 1)
- Slc6a5 (solute carrier family 6 member 5)
- Slc5a2 (solute carrier family 5 member 2)
- Slc38a2 (solute carrier family 38, member 2)
- Slc5a1 (solute carrier family 5 member 1)
- Slc17a8 (solute carrier family 17 member 8)
- Slc28a3 (solute carrier family 28 member 3)
- Slc38a3 (solute carrier family 38, member 3)
- Slc12a1 (solute carrier family 12 member 1)
- Slc34a3 (solute carrier family 34 member 3)
- Slc4a9 (solute carrier family 4 member 9)
- Slc34a1 (solute carrier family 34 member 1)
- Slc4a5 (solute carrier family 4 member 5)
- Slc23a1 (solute carrier family 23 member 1)
- Slc6a7 (solute carrier family 6 member 7)
- Slc22a1 (solute carrier family 22 member 1)
- Slc5a3 (solute carrier family 5 member 3)
- Slc10a5 (solute carrier family 10, member 5)
- Slc6a2 (solute carrier family 6 member 2)
- LOC120101644 (sodium/nucleoside cotransporter 2-like)
- Slc22a3 (solute carrier family 22 member 3)
- Slc6a12 (solute carrier family 6 member 12)
- Slc12a2 (solute carrier family 12 member 2)
- Slc10a6 (solute carrier family 10 member 6)
- Slc5a11 (solute carrier family 5 member 11)
- Slc6a6 (solute carrier family 6 member 6)
- Slc4a8 (solute carrier family 4 member 8)
- Slc6a8 (solute carrier family 6 member 8)
- Slc4a10 (solute carrier family 4 member 10)
- Slc6a14 (solute carrier family 6 member 14)
- Slc18a1 (solute carrier family 18 member A1)
- Slc29a1 (solute carrier family 29 member 1)
- Slc5a8 (solute carrier family 5 member 8)
- Slc1a3 (solute carrier family 1 member 3)
- Naglt1 (Na+ dependent glucose transporter 1)
- Slc17a7 (solute carrier family 17 member 7)

GO term: solute:sodium symporter activity
Enables the transfer of a solute or solutes from one side of a membrane to the other according to the reaction: solute(out) + Na+(out) = solute(in) + Na+(in).
Identifier: GO:0015370
Parent terms: is a sodium ion transmembrane transporter activity; is a solute:monoatomic cation symporter activity
Child terms with annotated genes: amino acid:sodium symporter activity (25); choline:sodium symporter activity (1); neurotransmitter:sodium symporter activity (1); organic acid:sodium symporter activity (37); myo-inositol:sodium symporter activity (1); D-glucose:sodium symporter activity (7); nucleoside:sodium symporter activity (6); sodium:phosphate symporter activity (12); sodium:bicarbonate symporter activity (6); sodium-dependent multivitamin transmembrane transporter activity (1); potassium:sodium symporter activity (3); galactose:sodium symporter activity (1); monoatomic anion:sodium symporter activity (19); sodium:sulfate symporter activity (2); purine-specific nucleoside:sodium symporter activity (1); lysophospholipid:sodium symporter activity (2); mannose:sodium symporter activity (1); fructose:sodium symporter activity (1)
